Phenotype: decreased level of sumoylated protein in cell
Species: Schizosaccharomyces pombe
Database: PomBase single-locus phenotype annotations
Description: A cell phenotype in which the amount of sumoylated protein measured the cell is lower than normal when the cell is in the vegetative growth phase of the life cycle. Total protein or a specific protein may be affected.
Identifier: FYPO:0002775
Synonyms: decreased level of sumoylated protein in cell during vegetative growth; decreased sumoylated protein level during vegetative growth; reduced level of sumoylated protein in cell
Parent terms: is a decreased protein level during vegetative growth

Genes whose perturbation gives this phenotype (7):
- nse6 (Smc5-6 complex non-SMC subunit Nse6): nse6delta (deletion, Co-immunoprecipitation experiment) PMID:30348841
- uba2 (SUMO E1-like activator enzyme Uba2): uba2-R354H (amino_acid_mutation, Not assayed or wild type, Western blot assay) PMID:28552615; uba2-Q553->stop (partial_amino_acid_deletion, Not assayed or wild type, Western blot assay) PMID:28552615
- brc1 (BRCT domain protein Brc1): brc1delta (deletion, Chromatin immunoprecipitation experiment) PMID:30348841; brc1-T643A (amino_acid_mutation, Not assayed or wild type, Co-immunoprecipitation experiment) PMID:30348841
- pli1 (SUMO E3 ligase Pli1): pli1delta (deletion, Western blot assay) PMID:15359282; pli1-C321S (amino_acid_mutation, Not assayed or wild type, Western blot assay) PMID:15359282
- hus5 (small ubiquitin-like modifier-conjugating enzyme Hus5): hus5.17 (nucleotide_mutation, Not assayed or wild type, Western blot assay) PMID:12597774; hus5-P123S (amino_acid_mutation, Not assayed or wild type, Western blot assay) PMID:28552615; hus5.62 (amino_acid_mutation, Not assayed or wild type, Western blot assay) PMID:12597774; 2 more
- pmt3 (small ubiquitin-like modifier pmt3): pmt3delta (deletion, Western blot assay) PMID:28552615; pmt3-His6SUMO-L109K (amino_acid_mutation, Not assayed or wild type, Western blot assay) PMID:26537787
- rad31 (E1 ubiquitin-activating protein Rad31): rad31-G56R (amino_acid_mutation, Not assayed or wild type, Western blot assay) PMID:28552615
